# ZIC3 (Zic family zinc finger 3)

Organism: Homo sapiens
Source: ChEA3 tissue library, skin
Content: genes co-expressed with the factor in samples of this tissue

Co-expressed genes (300):
SYT6, VRTN, KIF1A, ZSCAN10, CRIPTO, CNMD, SLC7A3, CENPVL1, RP11-141O19.1, GAL3ST3, CAMKV, RIMS4, CLDN6, PDZD4, RCOR2, ALPL, USP44, UNC5D, BEND4, GABRB3, GDF3, CCDC92B, PROKR1, ADD2, PODXL,
GALNT17, C13orf42, FGFR4, YBX2, PHC1, SEPHS1, NMRK2, OTX2, CRYGEP, CHST4, TAFA4, SALL4, SMPDL3B, LIN28B, COL26A1, ZDHHC22, LIN28A, ARID3B, SYT3, ZDHHC19, TERF1, SNRPN, KLHDC7A, LRFN2, IGLON5,
TUNAR, DNMT3B, JPH3, NLGN4X, ZIC2, CNTNAP2, SCN4A, GPC4, KIF5C, LRRN1, PRDM14, TRIM71, JPH4, MSX2P1, ZFP42, KIRREL2, GRID2, CBX2, N4BP3, CECR2, PHC1P1, AASS, RP1-302G2.5, ZIC5, GLDC,
LL0XNC01-16G2.1, CRIP3, PABPC1L2B, CACNG5, C19orf84, PHF21B, LY6L, GRIK5, LAPTM4B, NKAIN1, BNIP3P9, KLKB1, ITLN2, VASH2, CHST8, RP11-554D14.2, L1TD1, PRKCG, PALM3, FZD5, RBPMS2, NNAT, PROM1, LHFPL4, EPHA1,
ADCY5, DPEP3, TMEFF1, APELA, UNC13A, SLC16A1, OGDHL, SALL2, ENTREP2, JARID2, GH2, CALB1, FAM131B, MFSD6L, SLC2A3, EPHA8, KDR, C16orf96, HTR1A, ANKRD24, FIMP1, LARP7, SINHCAF, MAGEL2, ANOS1,
ACVR2B, RP11-240B13.2, PDYN, HRH3, ABCB10P1, PDE9A, SYT4, CYP2S1, CHST13, UGP2, MCRIP2P1, UGT3A2, SCAMP5, PROKR2, KCNK5, NLN, PIPOX, UCMA, LRRC3B, GABRA5, LINGO1, RAB17, KLHL23, CACNA2D2, PLPPR3,
DPPA4, TMEM132B, ATP1A3, SCG3, POLR3G, HES3, MSH2, SYT1, KCNG3, IGSF21, PIM2, IGF2BP1, LPCAT1, PRM1, RASL11B, NR6A1, ADCYAP1R1, IGSF1, RP11-392E22.3, CELSR3, ROR1, PRSS44P, CBS, B3GNT7, PRSS50,
PSIP1, ECEL1P1, NUP210, CD200, GET1P1, CD24, PRSS46P, FRAS1, DGKK, ATP1A2, CACNA1I, VWDE, DAZL, KIF26A, SYT2, TACR3, MYCLP1, PTPN5, NLGN3, LARGE2, NAP1L3, CALCR, TMEM178B, ADCY2, PLA2G3,
TEK, SEMA6A, FAM163B, TET1, TCEAL5, TBX22, FGFBP3, GPR19, DPYSL3, CGN, NIPSNAP1, IL17RD, TSPAN33, RP5-1155K23.4, JADE1, EIF4E1B, ADGRL1, ZNF589, FEZF1, TUBB2B, FZD7, IGFBP2, IGF2BP3, HCN4, MSANTD3-TMEFF1,
TMEM82, STRBP, LRRK1, ADRA2B, ENHO, LRRC37A12P, HTR2C, IQGAP2, GRPR, AMBP, RAB15, FREM2, RP11-284L19.1, NUDT10, RPL39L, NFE2L3, ERBB2, CENPVL3, KCNH2, BHLHA9, SLC29A1, TRIM24, FAM220CP, GPC2, CRYGB,
MMP25, KCNQ2, SYNDIG1L, MMP15, FXYD7, RP11-420K14.3, PRR36, SNAI3, ADCY8, HTR7, LA16C-349E11.1, RND2, RNF2P1, AF165138.7, GHRHR, RAB3C, RAB11FIP4, SULT4A1, AKAP1, CRABP1, PODXL2, HHLA1, ERVMER34-1, CTD-2561J22.2, ALPK3,
GABRQ, AIF1L, PPP1R17, SUPT20HL2, KDM1A, GPR20, USP9X, HLA-DPB2, TNNI3, PNMA3, SOX2, KCNK12, UTF1, CRMP1, CACNG7, HAPLN4, RAC3, ZNF423, FAM169A, MYCN, ANKRD18CP, LCK, LAMC3, ANKRD34B, EPHA7
